GO0043426 mrf binding
Mus musculus, miEAA, miRWalk GO mature

microRNAs (2):
mmu-miR-181a-5p mmu-miR-425-5p
